# neuronopathy, distal hereditary motor, type 2B

Organism: Homo sapiens
Source: GenCC gene-disease validity submissions

Genes (1):
- HSPB1 (heat shock protein family B (small) member 1): moderate (autosomal dominant, Ambry Genetics)

Identifier: MONDO:0012080
